SLC22A4
Homo sapiens, Harmonizome dataset Pathway Commons Protein-Protein Interactions

solute carrier family 22 (organic cation/zwitterion transporter), member 4. Polyspecific organic cation transporters in the liver, kidney, intestine, and other organs are critical for elimination of many endogenous small organic cations as well as a wide array of drugs and environmental toxins. The encoded protein is an organic cation transporter and plasma integral membrane protein containing eleven putative transmembrane domains as well as a nucleotide-binding site motif. Transport by this protein is at least partially ATP-dependent. [provided by RefSeq, Jul 2008] (NCBI Entrez Gene Database, 6583)

Link: http://www.ncbi.nlm.nih.gov/gene/6583
Set type: interacting protein
Association: protein-protein associations from low-throughput or high-throughput protein-protein interaction data
Measurement: association by data aggregation

Genes (19):
ACTN2 AKAP9 CAMK2A CAMK2B CAMK2D CAMK2G DLG4 GRIN1 GRIN2A GRIN2B GRIN2C GRIN2D MAX MYC NEFL NHERF1 NHERF2 NHERF4 PDZK1
